AZD-1480
Homo sapiens, Probes & Drugs

Targets (27):
- AURKA (aurora kinase A): biochemical pActivity 6.51
- AURKB (aurora kinase B): biochemical pActivity 5.81
- CDK3 (cyclin dependent kinase 3): biochemical pActivity 6.03
- CSNK2A2 (casein kinase 2 alpha 2): biochemical pActivity 5.4
- FER (FER tyrosine kinase): biochemical pActivity 6.29
- FGFR1 (fibroblast growth factor receptor 1): biochemical pActivity 6.11
- FLT3 (fms related receptor tyrosine kinase 3): biochemical pActivity 5.77
- JAK1 (Janus kinase 1): inhibitor; biochemical pActivity 8.52
- JAK2 (Janus kinase 2): inhibitor, modulator; biochemical pActivity 8.1; cellular pActivity 5.04; drug target
- JAK3 (Janus kinase 3): inhibitor; biochemical pActivity 5.44
- NTRK1 (neurotrophic receptor tyrosine kinase 1): biochemical pActivity 8.52
- PAK4 (p21 (RAC1) activated kinase 4): biochemical pActivity 5.72
- PLK4 (polo like kinase 4): biochemical pActivity 6.51
- PTK2 (protein tyrosine kinase 2): biochemical pActivity 6.72
- PTK2B (protein tyrosine kinase 2 beta): biochemical pActivity 5.72
- RET (ret proto-oncogene): biochemical pActivity 6.62
- SLK (STE20 like kinase): biochemical pActivity 6.16
- STAT3 (signal transducer and activator of transcription 3): cellular pActivity 7.37
- STAT5A (signal transducer and activator of transcription 5A): cellular pActivity 7.49
- STK10 (serine/threonine kinase 10): biochemical pActivity 6.14
- STK11 (serine/threonine kinase 11): biochemical pActivity 6.15
- STK3 (serine/threonine kinase 3): biochemical pActivity 6.07
- STK4 (serine/threonine kinase 4): biochemical pActivity 6.07
- STRADA (STE20 related adaptor alpha): biochemical pActivity 6.5
- TNK1 (tyrosine kinase non receptor 1): biochemical pActivity 5.9
- TNK2 (tyrosine kinase non receptor 2): biochemical pActivity 6.29
- TYK2 (tyrosine kinase 2): biochemical pActivity 8.7
